Organism: Homo sapiens
Source: MSigDB 2026.2.Hs, GO biological process

Members (26):
- ARL8B (ARF like GTPase 8B)
- CAV2 (caveolin 2)
- CHMP1A (charged multivesicular body protein 1A)
- CHMP1B (charged multivesicular body protein 1B)
- CHMP2A (charged multivesicular body protein 2A)
- CHMP2B (charged multivesicular body protein 2B)
- CHMP3 (charged multivesicular body protein 3)
- CHMP4A (charged multivesicular body protein 4A)
- CHMP4B (charged multivesicular body protein 4B)
- CHMP4BP1 (charged multivesicular body protein 4B pseudogene 1)
- CHMP4C (charged multivesicular body protein 4C)
- CHMP5 (charged multivesicular body protein 5)
- CHMP6 (charged multivesicular body protein 6)
- CHMP7 (charged multivesicular body protein 7)
- DDB1 (damage specific DNA binding protein 1)
- PC (pyruvate carboxylase)
- PPIA (peptidylprolyl isomerase A)
- PPID (peptidylprolyl isomerase D)
- RAB7A (RAB7A, member RAS oncogene family)
- TSG101 (tumor susceptibility 101)
- VAPA (VAMP associated protein A)
- VAPB (VAMP associated protein B and C)
- VPS37B (VPS37B subunit of ESCRT-I)
- VPS4A (vacuolar protein sorting 4 homolog A)
- VPS4B (vacuolar protein sorting 4 homolog B)
- ZNF502 (zinc finger protein 502)

Gene set: GOBP_VIRAL_RELEASE_FROM_HOST_CELL
viral release from host cell
Exact source: GO:0019076
